Organism: Mus musculus
Source: MouseCyc, ConsensusPathDB

Genes (12):
Nsdhl, Hsd17b7, Msmo1, Lss, Tm7sf2, Dhcr7, Ebp, Cyp51, Dhcr24, Fdft1, Sc5d, Sqle

Pathway: cholesterol biosynthesis I
